Gene set: LINC01913
Species: Homo sapiens
Database: Enrichr library lncHUB lncRNA Co-Expression
Set type: genes whose expression correlates most with the named gene across public RNA-seq samples
Resource: https://amp.pharm.mssm.edu/lnchub/

Genes (100):
ABHD17C, ADIPOR2, AGR2, APOBEC1, AQP5, ARHGAP26, ARL9, ATOH1, ATP2C2, B3GNT6, B3GNT7, B4GALNT2, B4GALNT3, BACE2, BAIAP2L2, C2CD4A, C2CD4D, C9orf152, CAPN9, CATSPERB, CCDC60, CCL24, CD55, CIMIP2C, CLCA1,
CLDN7, COL16A1, CRACR2A, CRACR2B, CREB3L1, DYRK4, ELAPOR1, EPHB3, FA2H, FAM177B, FAM3D, FBXL14, FCGBP, FFAR2, FFAR4, FOXA2, FOXA3, FUT2, GALE, GALNT12, GALNT3, GALNT4, GALNT8, GFUS, GMDS,
GNE, GNPNAT1, GNRH2, HEPACAM2, HID1, ICA1, IGFALS, INSL4, KDELR2, KDELR3, KIF19, KRTAP5-1, LGALS4, LHFPL7, LRRC66, LRRIQ4, LTBR, MCU, MNX1, MSX1, MUC13, MUC2, MUC3A, MUC5AC, MUC5B,
MUC6, NXPE2, PDX1, PKDCC, PLA2G10, POC1B-GALNT4, REG4, REP15, SACK1E, SCNN1A, SGSM3, SLC26A6, SMIM31, SMIM33, SPACA4, SPINK14, SPINK4, ST6GALNAC1, TAPBPL, TFF1, TFF3, TMC5, TMEM210, TPSG1, TSPAN8
